Organism: Xenopus tropicalis
Source: Alliance of Genome Resources disease annotations
Evidence codes: IEA electronic annotation

Associated genes (1):
- dnal4 (dynein axonemal light chain 4): implicated via orthology, IEA based on DNAL4 (Hsa)

Disease: mirror movements 3
A congenital mirror movement disorder that has material basis in homozygous mutation in the DNAL4 gene on chromosome 22q13.
Identifier: DOID:0070639
Synonyms: MRMV3
Parent terms: is a autosomal recessive disease; is a congenital mirror movement disorder; is a Dyskinesias
